Adipose visceral - Mast cells (cell type enriched in tissue)
Homo sapiens, Human Protein Atlas

Genes (15):
- TPSAB1 (tryptase alpha/beta 1)
- CTSG (cathepsin G)
- SLC18A2 (solute carrier family 18 member A2)
- CPA3 (carboxypeptidase A3)
- RAB44 (RAB44, member RAS oncogene family)
- CRLF2 (cytokine receptor like factor 2)
- TPSB2 (tryptase beta 2)
- MASP1 (MBL associated serine protease 1)
- RHEX (regulator of hemoglobinization and erythroid cell expansion)
- CMA1 (chymase 1)
- GCSAML (germinal center associated signaling and motility like)
- RGS13 (regulator of G protein signaling 13)
- SIGLEC6 (sialic acid binding Ig like lectin 6)
- SLC8A3 (solute carrier family 8 member A3)
- TPSD1 (tryptase delta 1)
